# monoatomic cation channel activity

Organism: Sus scrofa
Source: Gene Ontology annotations
Aspect: molecular function
Evidence codes: IBA biological aspect of ancestor; IEA electronic annotation

Enables the energy-independent facilitated diffusion of a monoatomic cation through a transmembrane aqueous pore or channel.

Genes annotated directly (3):
- NALCN (sodium leak channel, non-selective): enables, IEA; IBA
- PKD1 (polycystin 1, transient receptor potential channel interacting): contributes to, IBA | enables, IEA
- PKD2L1 (polycystin 2 like 1, transient receptor potential cation channel): contributes to, IEA | enables, IEA

Genes annotated directly: enables, IEA (24):
ASIC3, GRIN2A, GRIN2C, MCOLN1, MCOLN2, MCOLN3, SCN10A, SCN11A, SCN1A, SCN2A, SCN3A, SCN4A, SCN5A, SCN7A, SCN8A, SCN9A, TRPC3, TRPC4, TRPC6, TRPC7, TRPM2, TRPM6, TRPV2, TRPV3

Genes annotated directly: enables, IBA (6):
CALHM1, CALHM2, CALHM3, CALHM4, CALHM5, CALHM6

Further genes annotated to more specific terms (280):
KCNJ1, P2RX2, SCNN1D, SLC24A5, KCNN1, CACNA1S, RYR1, CHRNA9, LOC100620627, CACNG2, CNGA1, CACHD1, CHRNA6, KCNJ13, HTR3B, TMEM63B, KCNH7, ATP5F1C, LRRC38, KCNN2, CACNB4, SLC4A11, PSEN1, CATSPER3, SLC24A3,
CNGA4, CNGA3, HCN1, TRPM4, A0A5G2RAL2, KCNK10, KCNE1, P2RX3, KCNQ1, CACNB1, ABCC8, A0A8W4F7B9, KCNJ16, KCNV1, KCNA2, GRIN3A, KCNJ11, KCNQ5, TRPM5, TMBIM4, KCNAB3, SCNN1G, I3LSU6, KCNH4, P2RX6,
TRPC1, TMCO1, KCNS3, TRPV5, KCNK5, CHRNA10, ATP5F1A, ASIC2, OTOP1, TMEM38A, CCDC51, CACNG7, KCNE2, A0A8W4FN03, F1STT1, CACNA2D2, GRIN2D, CACNA2D1, KCNG1, TRPM3, KCNE5, TPCN2, ORAI3, ITPR2, LRRC55,
HCN3, TSPOAP1, P2RX7, KCNK1, KCNJ12, TRPM1, GHITM, F1SSK0, CATSPER2, HCN2, CACNA1G, ORAI1, PIEZO1, KCNC4, CNGB1, KCNE3, ABCC9, LRRC52, LOC100156142, KCNJ2, TMEM43, KCNA4, KCNC3, KCNK16, GRINA,
CACNA1I, TMBIM1, K7GS22, KCNK2, KCNJ5, KCNV2, CACNA2D4, GRIK5, KCNE4, CHRNA5, KCNK9, CHRNA7, CACNA1A, OTOP3, SCN2B, TPCN1, KCNN4, KCNMB4, KCNH2, KCNQ2, ITPR1, CACNA1F, A0A8D0RAI5, KCNMB3, A0A287A2B0,
TMEM38B, F1SMF9, CHRNA3, PANX1, KCNF1, TMEM63C, KCNMA1, KCNK4, KCNA10, ATP5ME, PKD2, KCNS1, ASIC1, DDX23, ORAI2, TRPV4, LRRC26, P2RX4, STIM2, KCNJ15, SCN3B, LRRC3, CACNA2D3, ASIC4, CHRNA1,
TRPA1, SLC24A4, GRIK2, KCNJ14, AQP1, CACNA1B, KCNAB2, ATP5F1D, SNAP25, CATSPER1, ANO10, CACNA1D, KCNK6, PIEZO2, ITPR3, CACNG5, KCNJ8, TMEM63A, A0A287BN31, KCNA6, ATP5MC1, BNIP1, KCNC2, SCN4B, CACNA1C,
CHRNB3, KCNG2, GRIN3B, KCND2, P2RX1, KCNA1, TRPV1, KCNK15, TRPC5, CACNB3, KCNAB1, ZACN, CHRNA4, ATP6, KCNN3, KCNA3, SCNN1B, MCU, GRIN2B, TMEM37, KCND1, CHRNB2, CNGB3, SCNN1A, KCNK7,
KCND3, KCNJ10, A0A287BMJ3, KCNH5, TMC1, KCNJ6, CATSPER4, KCNQ4, P2RX5, KCNH8, CNGA2, KCNB2, BEST2, KCNT2, SEC61A1, NOX5, SLC24A2, KCNH3, RYR3, CACNG4, ATP5PO, KCNG4, CHRND, CHRNG, ATP5F1B,
CHRNA2, CACNG1, KCNK12, RYR2, CACNA1H, FAIM2, ATP5PB, STING1, KCNQ3, ATP8, ASIC5, GRIN1, HCN4, OPRM1, TMEM175, KCNJ9, TRPM7, TMC2, KCNA5, GRIK3, CACNG3, KCNJ3, KCNU1, LRRC3C, PKD2L2,
KCNH1, TRPM8, OTOP2, KCNC1, PANX3, KCNH6, CACNG8, HVCN1, KCNB1, F1SUY7, HTR3C, KCNJ4, CHRNB1, KCNK3, CACNA1E, KCNS2, KCNG3, KCNK13, LOC100512810, KCNMB2, A0A287BQK5, KCNMB1, KCNK17, TMBIM6, A0A8W4FKB8,
A0A287A3M1, CACNB2, SLC24A1, HTR3A, KCNA7

Identifier: GO:0005261
Synonyms: cation diffusion facilitator activity
Parent terms: is a monoatomic ion channel activity; is a monoatomic cation transmembrane transporter activity
Child terms with annotated genes: calcium channel activity (103); potassium channel activity (119); sodium channel activity (50); proton channel activity (28); voltage-gated monoatomic cation channel activity (135); temperature-gated cation channel activity (1); ligand-gated monoatomic cation channel activity (112); mechanosensitive monoatomic cation channel activity (5); osmolarity-sensing monoatomic cation channel activity (5)
